Relations of Homo sapiens BGLAP in MSigDB transcription factor motif sets, through Pathway Commons

BGLAP has its expression controlled by RUNX1.